# fatty acid oxidation

Organism: Bos taurus
Source: Gene Ontology annotations
Aspect: biological process
Evidence codes: IBA biological aspect of ancestor; IEA electronic annotation; ISS sequence or structural similarity

The removal of one or more electrons from a fatty acid, with or without the concomitant removal of a proton or protons, by reaction with an electron-accepting substance, by addition of oxygen or by removal of hydrogen.

Genes annotated directly (7):
- ACOX1 (acyl-CoA oxidase 1): involved in, ISS
- ADIPOQ (adiponectin, C1Q and collagen domain containing): involved in, ISS
- ALOX12 (arachidonate 12-lipoxygenase, 12S type): involved in, IEA
- ALOX15 (arachidonate 15-lipoxygenase): involved in, ISS
- C1QTNF9 (C1q and TNF related 9): involved in, IBA
- CYP4B1 (cytochrome P450 family 4 subfamily B member 1): involved in, IEA
- HAO2 (hydroxyacid oxidase 2): involved in, IEA

Further genes annotated to more specific terms (45):
A0A3Q1LS03, A0ABI0NQ98, ABCD2, ABCD3, ABCD4, ACAA2, ACAD10, ACADM, ACADS, ACADVL, ACAT1, ACOX2, ACOX3, ACOXL, ADH5, CPT1A, CPT1B, CPT1C, CPT2, CRAT, CROT, CYP4V2, DECR1, ECH1, ECHDC1,
ECHDC2, ECHS1, ECI1, EHHADH, ETFA, ETFB, GCDH, HACL1, HACL2, HADH, HADHA, HADHB, HSD17B10, HSD17B4, LOC511425, MTLN, PHYH, PPARD, SCP2, SLC27A2

Identifier: GO:0019395
Parent terms: is a fatty acid metabolic process; is a lipid oxidation
Child terms with annotated genes: fatty acid alpha-oxidation (5); fatty acid beta-oxidation (41); fatty acid omega-oxidation (2)
